No Abnormal Phenotype Detected MP:0002169
Mus musculus, Enrichr library MGI Mammalian Phenotype Level 4 2024

Set type: genes associated with a phenotype
Resource: http://www.informatics.jax.org/

Genes (1935):
Poglut2, Sox12, Tbx2, Sox10, Brca1, Ctps2, Mrfap1, Samhd1, Il17rd, Axin2, Rgs4, Trpm7, Magi2, Sp2, F2, Proz, Abcd1, Ccdc178, Nr2f1, Trip11, Rxrg, Mcc, Egfl8, Gabrb3, Klf4,
Mrgprd, Anp32e, Tmprss11a, Gsk3b, Aldh7a1, Aldoc, Gnas, Fgf8, Pot1a, Cd83, Bard1, Chrnb2, Stat5b, Syt7, Klhl4, Kcns2, Lats1, Ghrl, Crabp1, Mmp17, Smpx, Fgf21, Tbx22, Bdkrb1, Rflnb,
Sirt3, Wnt5a, Cd2, B3galt5, Tgfb1i1, Htr2b, ADGRE2, Topbp1, Tmsb4x, Sema4g, Cdc25a, Fam120c, Chst7, Itgb1bp1, Ppef1, Scnn1b, Sapcd2, Hoxb1, Hes1, Galr1, Srms, Ifnb1, Npdc1, Tnp2, Cbx5,
Mfsd2a, Mir449a, Cdx1, Cenpf, Adarb1, Slc2a9, Ubash3a, Axl, Zkscan3, Col5a2, Prdm16, Grin1, Runx1t1, Trip12, Cnot6, Stk3, Eomes, Irx2, P2ry12, Ezh2, Bmx, Tmem100, Crim1, Mapkapk2, Shoc2,
Pmm2, Zbtb46, Rab8b, Tead4, Trnau1ap, Foxo4, Fn1, Cpeb4, Nrxn3, Vezt, Efemp2, Fam181b, Myod1, Poln, Stx16, Cyp1a1, Col4a6, Tph2, Zfp385a, Mib2, Ube2n, Kcnk9, Flvcr1, Bmp2, Agrp,
Ttll3, Tert, Mir193b, Aars2, Mir133b, Wdr77, Scn1b, Birc5, Aph1b, Trim28, Smtn, Wnt8a, Nos3, Eif4g3, Ncoa1, Siva1, Cd79b, Uba6, Aco1, Ptrh2, F7, Drd1, Wnt4, Mycn, Ndn,
Agpat4, Glul, Kdm5a, Spock3, Il6st, Pappa, Zscan21, Impa1, Efemp1, Dkk4, Cdk1, Fgf1, Kalrn, Plekha2, Faah, Gdf10, Tmco5a, Prox2, Hoxa2, Morf4l2, Gmnn, Ldb2, Fanci, Chrd, Tro,
Zic3, Foxi2, Smarca4, Smad2, Septin3, Hsd17b4, Mknk1, Jag1, HLA-DQB1, Tmprss13, Lmx1b, Mau2, Neu3, Mras, Igfbp2, Acaa1a, Mkrn1, Eprs1, Srsf3, Frat2, Zbtb7b, Ldha, Hoxb2, Dsc1, Uty,
Cbln4, Lamp1, Anks1, Eppk1, Crb2, Wnt7a, Fuca2, Sgcb, Alx4, Npy1r, Mapk8ip3, Crhr1, Htt, Kdm4b, Abr, Prss16, Bclaf3, Neil3, Disp1, Arhgap28, Syt11, Klk1, Gata1, Mapk13, Nlk,
F12, Pkd1, Pak1, Nr1h3, Sox15, Sat1, Sphk2, Ikbkg, Kcnt2, Pdx1, Sox18, Tfcp2, Numb, Atoh7, Ehd3, Nmur1, Tlr2, Kifc2, Vps4b, Tpt1, Nsun6, Sumo3, Grk5, Lama1, Tktl1,
Lrsam1, Ptpn7, Epn3, Epha2, SERPINA1, Ehd1, Sfrp2, Cd248, Scn1a, Thbd, Asic5, Fbxo4, Mafa, Bsx, Tfap2a, Tomm34, KIAA1217, Fank1, Bpifb3, Pros1, Gcat, Mecom, MIR133A2, Chm, Cebpb,
Per2, Gpc2, Diablo, S100b, Fap, Isl1, CALML5, Crot, Rab3ip, Reep5, Cacng7, Cyp26c1, Acvr1b, Sulf1, Pparg, Il4, Ankrd1, Foxc2, Bcl2l10, Fzd8, Hmbs, Ascl1, Pou3f1, Mki67, Shcbp1,
Snx12, Pip5k1a, Foxh1, Gpr6, Mefv, Tug1, Endog, Gria1, Xpo4, Gli1, Erc1, Olr1, Nmnat1, Tor1a, Depp1, Zfp423, Mcrs1, Dpep1, CCL13, Spmap2l, Itgb3, HLA-B, Drd2, Pik3c3, Flna,
Git2, Nat1, Lamc1, Kcnt1, Tinf2, Flt4, Bmpr1b, Cst7, Syt2, Ifng, Pou4f3, H1f3, Foxn1, Csde1, Slc17a7, Rhot2, C1qtnf5, Gna12, Tyr, Fundc1, Atp1a2, Epha4, Tmem26, Neurog3, Desi2,
Lancl2, Fzd10, Cripto, Cdx4, Klf11, Kiz, Sbds, Pax1, Inhbc, Tead1, H1f8, Ung, Pclo, Acvrl1, Eng, Htr1d, Smg6, Ctsg, Rps18, Chct1, Adcy3, Cdk4, Tnnt2, Fkbp1a, Six4,
Dab1, Kremen1, Pkdcc, Robo2, Chchd2, Mtnr1b, Bdkrb2, Maff, Macrod2, Tonsl, Nlgn1, Rab3b, Nfkbia, Dag1, Jdp2, Casc3, Lmbr1, Adam9, Chpf, Casp12, Ssh3, CYP3A4, Akap13, Psmg1, Prf1,
Macroh2a2, Drd5, Pde5a, Cdr2, Dach2, Tbc1d1, Apbb1, Ephb6, Igfn1, Tnc, Niban1, Itpr2, Nmnat2, Ascl2, Zfhx3, Map2k7, Ptch1, Firre, Rbp4, Cnih2, Shisa3, Scnn1a, Nefl, AKR1C4, Rbm41,
Pou6f2, Frzb, Cxcr3, Plpp3, Bace1, Irak1, App, Tsg101, Blk, Prnp, Tcf21, Vtn, Itga9, Ehmt2, Gtf2i, Rhpn2, Ubqln3, Notch1, Rasgrf2, Lin28b, Tfe3, Adam33, Notch4, Nodal, Bmp7,
Parvb, Birc6, Rbpjl, Ocrl, Mpzl1, Tjp3, Kcnk7, Dnmt3l, Ptpdc1, Egfl6, Tacc2, Flt1, Gfi1, Cd79a, Tfec, Luzp2, Spopl, Hottip, Pcbp2, Adam21, Rgs12, Jak2, Rarg, Cox15, Grin2c,
Frmd8, Has1, Zfp521, Aldh1a1, Cacna1e, Med12, Gsk3a, Gpr37, Slc6a4, Cog6, Sun2, Serpinb5, Oxtr, Map3k10, Map3k13, Gbx1, Egfl7, Gpr22, Foxa3, Gli3, Cyp2s1, Cldn6, Trim33, Lypd8, Gnptab,
Prdm4, Atxn10, Kpna3, Rfng, Rb1cc1, Id3, Etv1, Errfi1, Pals1, Tcf3, Capza2, Dkc1, Fjx1, Avpr1a, Efnb2, Mapk11, Sele, Kat2a, Hint1, Pax8, Hsf2, Myh14, Mapkapk5, Itpr3, Rheb,
Csk, Gja1, Mypn, Fnip2, Atf7, Fstl4, Zfp704, Pld1, Adgra3, Rag2, Pnmt, Ireb2, Adam17, Hras, Huwe1, Lrig1, Sdhd, THUMPD3-AS1, Hes3, Hat1, Ssbp3, Itih4, Grik1, Kif5c, Alk,
Tcf7l1, Pbx2, Col7a1, Cetn3, Sin3a, Map7d2, Arf5, Lepr, Macroh2a1, E2f7, Vti1a, Txnl1, Hey1, Cfap126, Vamp3, Itga2, Wdr44, Slc25a34, Kcnc3, Xpo7, Pou5f1, Rab11fip5, Sufu, MIR92A1, Grina,
Ccr8, Ncam2, Fat2, Celf4, Mtdh, Tmem9, Exosc3, Ganab, Spag5, Rbpj, Psen1, Eif2a, Cacng6, Camk4, Grk2, Dnajb1, Pik3r4, Jade3, Mybl2, C1qtnf4, ZNF274, Tes, Arhgef11, Zcchc13, Spata13,
Nf1, Rab3c, Cspg4, Atp8a1, Cc2d1b, Fbxw7, B3galnt1, Spic, Nudc, Sox9, Slc6a3, Ccne1, Vps41, Evc2, Myot, Raly, Ndufaf2, Olfml3, Tbx10, Il1rl1, Myh7, Heyl, Cdh5, Cort, Smyd3,
Actc1, Gphn, Stam2, Styk1, Rhbg, Clock, Alb, Pml, Tnfrsf17, Map4, Dnai3, Nkx2-5, Braf, Tuba8, Itm2c, Pcp2, Smad9, Fgf9, Ftmt, Dmxl2, Oprm1, Tbx3, Tor1b, Pkm, Atg5,
Gsr, Nos1, Atp1b1, Myh10, Lmo1, Ptpro, Tpcn2, Pou4f1, Stat3, Cc2d1a, Pds5b, Il1r1, Nr0b2, Ino80, Piezo1, Fhod1, Ldb1, Tln2, Pdcd2, Rps6kb2, Kcna3, Scgb1a1, Chat, Foxo1, Cadm1,
Tagln, Usp9x, Septin9, Mmp10, Stk11, Sost, Nr2c1, Syvn1, Dot1l, Gpr37l1, Tfeb, Cfap161, Porcn, Rhebl1, Xrcc1, Egln3, Itln1, Tmem41a, Gja5, Rps27, Pla2g15, Ptprcap, Tacc3, Plxnb1, Ednra,
Vangl1, Apobec1, Fcgr2b, Mesp2, Mustn1, Smarcad1, Rab7, Cldn4, Tbx4, Crb3, Lrp6, Fas, Bin2, Zdhhc24, Ugcg, Kif21a, CHRFAM7A, Tgif2, Myl1, Ar, Gcnt3, Furin, MIR18A, Bik, Akap7,
Vps35, Cdhr1, Txnrd1, Sirt1, Lrch2, Syap1, Pantr1, Lbh, Slc22a5, Pikfyve, Pnpt1, Dnm3, Klf2, Spag17, Arl6ip5, C3, Cidec, Itgb2, Tbx20, Il23a, Sox17, Irf8, Epn2, Arhgef4, Pcdha1,
Msx1, REN, Nrxn2, Icmt, Gje1, Osr1, Ass1, Tcirg1, Asl, Nr1h2, Nt5c2, Tspo, Erg, Tjp1, Cacna1a, Vav1, Myf5, Sh3gl2, Ninj1, Use1, Gbx2, Lyzl4, Adamts9, Atp11c, Noxa1,
Pdpk1, Mmp2, Col1a2, Ppp1r16b, Txndc12, S100a4, BIRC8, Pax3, Paxip1, Sp7, Agrn, Etv6, Gnrhr, Kdm5c, Smpd2, Fgf3, Cyp26a1, Gad1, Malat1, Epb41l2, Kdm1a, Pkp4, Csgalnact2, Nrxn1, Mapk4,
Pkib, Cdan1, Fermt2, Epor, Bag4, Irf1, Vgll3, Cyld, Clcn5, Pax9, Dppa5a, Myocd, KIF4A, Nfkbib, Tfrc, Dtx1, Oca2, Rbm47, Mrgprx1, Snrpn, Il9, Ccr1, Smox, Slco1c1, Stat5a,
Abcg2, Plpp2, Cfp, Actb, Camta1, Sirt4, Omg, Ighm, St8sia1, Kcnab2, Foxl2, Neurl2, Upk1b, Slc17a9, Cacna2d2, Chn1, Ccrl2, Rhoa, Smurf1, Myb, Irf2, Flrt1, Lrrtm1, Thy1, Dsc3,
Rbm10, Hs6st2, Ern1, Fgfr1, Kcnq1ot1, Sall2, Inhba, Cfap144, Fam184b, Phf10, Adam8, Grb2, Arhgef25, Polr2a, Ncstn, Crebbp, Ngfr, Matk, Slc30a10, Atr, Ntrk3, Tk1, Rb1, Pyy, Pcdhga1,
Shisa5, Pfn1, Prdx6, Duoxa2, Avp, Prokr1, Fezf1, Pkp3, Cmip, Rara, Slc6a1, Prdm1, Tlr4, Psen2, Kif1c, Sv2b, Add3, Fbxo15, Gnai2, Il6ra, Setdb1, Fgfrl1, Eif4g1, Pdlim3, Btc,
Twist2, Pabir2, Wdfy3, Lvrn, Chic1, Zeb1, Comp, Rdh16, Tgfbr1, Mrc2, Tdp2, Naca, Vhl, Carmil1, Galnt1, Rims2, Rarb, Tpm1, Kpnb1, Kcnk3, Ina, Ggta1, St6gal1, Il7r, Rif1,
Gpr151, Ktn1, Cbln3, Itgax, Epn1, Sp5, Ctsz, Ogg1, Prom1, Lrp8, Cops5, Podxl, Brsk1, Nono, Dlc1, Ogdh, Ehmt1, Helz, Pkn3, Trpm2, Prss35, Coro1c, Prox1, CYP4F2, Pex5l,
Fosl1, S100a1, Twf2, Nkrf, Map2k5, Kcnn2, Celf6, Il2rg, Apobec2, Nkx2-6, Gfap, Cd19, Pif1, Prkg1, Evl, Insl5, Scamp1, Grin3a, Irf5, Polg2, Cacng3, Serinc3, Lrp5, Pkdrej, Sfrp5,
Ctsw, Mir208b, Pax4, Cdc42, Ythdf2, Smad1, Rab1a, Pkhd1, Pvalb, Slc25a4, Adamts4, LINC01157, Akap8, Gsx2, Klf5, Dynll1, Adgrl3, Scel, Hand2, Gcsh, Apex1, Tgfb3, Smad7, Mnx1, Dhps,
Sidt2, Dbx1, Nit1, Ntrk1, Erbb3, Itgb5, Jmjd4, Pcdh15, Cdcp1, Tra2b, Slc4a2, Cul9, Il21, E2f8, Chd1, Vav3, Hic1, Urod, Tpcn1, Calcr, Smurf2, Adam10, Gata2, Dbh, Aldh1a2,
Th, Isl2, Padi4, Has2, Psip1, Cbx1, Bcl6, Cdk5r2, Adamts2, Psap, Lrp1, Arhgap12, Serpinb6a, Bcl2l14, Nxph3, Mnat1, Ftx, Kmt2a, Sst, Ptk2, Hif1a, Xirp2, Atf1, Rgs5, Cst9,
Fstl1, Ppp2r1a, Kat2b, H3-3A, Esyt3, Tmod4, Krt19, Cnr1, Ebf2, Clec16a, Insrr, Ccnd1, Mitf, Pawr, Gabra4, Usf1, Acan, Dnah11, Amotl1, Rdh10, Galnt4, Cacng4, Nab1, Hoxa7, Fbxo10,
Prss8, Dnaaf6, Sim1, Vamp2, Rad23a, Adra2a, Fes, Hnf4a, Cebpa, Ptgs2, Spmap2, Lilrb4a, Col5a1, Exosc10, Mmp14, S1pr1, Akap12, Ldlr, Samd11, Rnf157, Ugdh, Sos2, Igsf5, Dck, Rab1b,
Lims2, Kirrel2, Rfx3, Hc, Cdt1, Runx1, Itpkc, Cd5, Mvp, Gars1, Trpc4, Met, Tead2, Sh2d4a, Rmdn3, Adipor1, Ccl11, Nr4a1, Tfap2c, Enox2, Hmgcr, Coq7, Mycl, Mecp2, Tmprss2,
Tab3, Clcn7, Klc3, Cul4b, Lats2, Pde6d, Camsap3, Sp6, Krt12, Opn4, Lhx1, Hip1, Arid1a, Alppl2, Kras, Dlx5, Sorbs2, Pklr, Slc12a8, Prpf19, Zbtb33, Shh, Fxyd2, Elane, Myc,
En1, Smad5, Frat1, Pim3, Aicda, Lix1, Rlim, Snx2, Klk7, Gls, H1f6, Cbfb, Gprc5a, Atn1, Gak, Ager, Nlgn3, Cdh15, Gata3, Ppp1r15a, Ryr2, Pax6, Rflna, Ubl4a, Fgf10,
Rnpc3, Hmgxb4, Dpf3, St3gal2, Sema3b, Map2k2, Ep300, Syt1, Id2, Shisa4, Mllt6, Oprl1, Cfap299, Mgat4b, Notch3, Fgf4, Fgf6, Slc44a2, Myo10, Acvr1c, Tek, Fasl, Cer1, Rasgrf1, Npy,
Wasl, Anapc2, Rnase9, Gpr55, Nrg4, Matn2, Ppp1r13b, Wnk3, Efna3, Gpr17, Gcm1, Nanos1, Dazap2, MIR133A1, Diaph2, Ntrk2, INS, Pax7, Etv2, Pax5, E2f6, Arg1, Vps52, Pof1b, Bmp10,
Zfp830, Trpm5, Nrn1l, Brpf1, Ptpn3, Ccr6, Zfpm1, Cd84, Maml3, Snap25, Yes1, Bmpr2, Fen1, Sox11, Mgat3, Nkx2-1, Adcy4, Gucy1b1, Gabarap, Nsmce2, Nipbl, Jam2, Tlk1, Dnajc13, Kcnmb2,
Pgm2, Sez6, Sez6l2, Ufd1, Igsf1, Spaca7, Nras, Erf, Vip, Rcor1, Grpr, Nfe2l3, Cdk5, C22ORF39, Tnfsf13, Nfkb1, Pop4, Ulk2, Adgra2, Lmo3, Ezh1, Mfng, Dnmt1, Apela, Zfpm2,
Coro2b, Ablim1, Rbl2, Oosp2, Nnat, Aire, Cpa1, Fer, Xist, Mir96, Rtn4rl2, Vegfd, Cyp11a1, Fgfr3, Mknk2, St3gal1, Gabrp, Daxx, Grhl3, Dll4, Spmip6, TP63, Tac1, Lgr6, Slc32a1,
Palm, Becn1, Hand1, Pcdh8, Arhgap19, H1f1, BUB1B-PAK6, Slc20a1, Fkbp5, Epb41l1, Calb1, Zbtb32, Trdmt1, Foxa2, Hmgb3, Rhbdf1, MICOS10-NBL1, Frem1, Mylk, Bmf, Parp4, Cdx2, Cenpb, Kif5a, Dnm2,
Gip, Pld2, Capn11, Pja1, Hunk, Arx, Veph1, Slc6a9, Ddx60, Aspa, Parvg, Mapk14, Minpp1, Calca, Galnt10, Rps27l, Mxra8, Dicer1, Coprs, Grk4, Bambi, Cdc25c, Fus, Pthlh, Rbm46,
Gabra6, Ptch2, Scn9a, Cthrc1, Trpa1, Tgfbr2, Cxcr5, Ncoa3, Poglut3, Elmo2, Hbegf, Grm3, Ppl, Sgpl1, Csf1r, Adamts5, Msc, Apcs, Mmp16, Magi1, Ilk, Omp, Hlf, Supv3l1, Gpr82,
Adamts13, Adcyap1r1, Cyp1a2, Lrrk2, Ca14, Tsbp1, Kremen2, Tie1, Sox5, Nfix, Plekhb1, Trp53, Smpd4, Scarf1, St6galnac3, Boc, Prss27, Rspo3, Taf9b, Cd44, Mcm2, Rtn4, Scube3, Gcgr, Pidd1,
Mapk12, Lin7a, Stab1, Bmi1, Kiss1r, Lrp1b, Dmpk, Dmd, Lpar2, Kif3c, Calb2, Sncb, Pdgfc, Pitx2, Aldh3b2, Snai3, Hycc1, Intu, Dntt, Pde3a, Kmt2b, Gp2, Atat1, Lmbr1l, MIR499A,
Syp, Penk, Cpt2, Ldah, Cnmd, Tgif1, Tsc2, Adamts14, Nlrp3, Xcr1, Nek6, H1f0, H1f4, Egf, Thada, Sh3gl3, Lhx6, Prkar2a, Bdnf, Tbx1, Plxnc1, Pcyox1, Jup, Foxi3, Plxnd1,
Svop, Snca, Msln, Arhgap6, Ercc6l, Apbb2, Spink8, Cd247, Stk4, Dpagt1, Pi4ka, Izumo1r, Apc, Txlng, Rmrp, Kmt5c, Myoc, Anxa5, Nkx6-2, Nck2, Dazap1, Plekha1, Rtel1, Timm23, Vil1,
Scnn1g, Eps8, Inpp5j, Emx1, Esr1, Ntf3, Ecrg4, Angptl1, Zfta, Cxcr6, Trim71, Casz1, Syne3, Itm2a, Sall1, Col1a1, Slc39a1, Bcl7b, Rab3d, Gna15, Hcn4, Smad4, Saxo5, Rph3a, Kdm6a,
Hnrnpu, Rela, Clip2, Lmna, Rbl1, Suds3, Mapk7, Clec14a, Lin28a, Ctnnb1, B4galt6, Tbx5, Or8a1, Rnf213, Txnip, Plbd1, Col2a1, Fgr, Hmcn2, Ltbr, Spi1, Msx2, Mcl1, Rorb, Arhgdig,
Spock1, Nfe2l2, Cited2, Top2b, Ccn2, Ndnf, Sntb2, Aopep, Tnfrsf1b, Il15ra, Cdkn1c, Rgs2, Creb3l3, Luc7l, Yy1, Hmcn1, Nagk, Vegfa, Cxcr1, Kif13a, Bcl2l11, Gjb2, Scx, Ndufs4, Vcan,
Pctp, Aph1a, Kirrel3, Kat6b, Trim3, Eda2r, Atf2, Cftr, Folr2, Phox2b, Sumo1, Copb2, Mif, Mir155, Coch, Fzd4, Snx1, Slc5a7, Adam18, Aldh3a1, Col20a1, Snx9, Pitpnm2, Efnb3, Dapk3,
Stc1, Stat1, Abl1, Map2k4, Mapt, Arl13b, Foxc1, Mef2a, Akt1, Kcnq1, Susd6, Patz1, Myo5a, Gcm2, Six2, Scg3, Gli2, Arpc4, Pgr, Sin3b, Rel, Erbb2, Otx2, Mmp15, Trim69,
Acsl4, Hip1r, Slitrk4, Ctps1, Ccn5, Hs3st2, Naip1, Slc17a6, Slc27a2, Cd52, Akirin1, Pola1, Inhbe, Ppp2ca, SLFN12, Ackr4, Gata6, Spry1, Mllt1, Ngf, Muc1, Rassf1, Socs1, Tcea3, Vrk1,
Ptpn11, Emp1, Dcn, Ccdc80, Nck1, Nr3c1, Jun, Fam246a, Rnf7, Hspa5, Mybl1, Tmprss4, Uba7, Ivl, Fos, Neil2, Caly, Gclc, Pcdhac1, Glis1, Pi4k2a, Tada3, S1pr3, Vbp1, Sox2,
Hccs, Dpf2, Fblim1, Arnt, Gstt2, Bub1, Myh9, Gsc2, Cabp1, S100g, Acsm3, Sh3gl1, Oc90, Hdx, Acsf2, Ascl3, Pcdh12, Csf2rb, Sphk1, Pck1, Pcdhac2, Nr5a1, MIR124-3, Igsf9, Tspoap1, Cblc,
Pias4, Jak1, Shc1, C11ORF97, Prkar1a, Ica1, Syde1, Nab2, Slc12a6, Large2, Scn5a, Primpol, Pkia, Gabrg2, Msi1, Hdac6, Rasgrp3, Ralb, Lancl1, Slc25a40, Fzd6, Med23, Adora1, IRS3P, Htra4,
Kdr, Kcnv2, Hcn1, Erbb4, Gpr83, Brca2, Nkx3-2, Arhgef28, Sema3g, Dnm1, Pdgfra, Fmr1nb, Vtcn1, Mid1, St6galnac4, Sirt2, Ccn6, Nkx2-2, Ftsj1, Acp6, Stab2, Foxp3, Myf6, Rax, Grik4,
Plec, L1td1, Ctnnal1, Cxcl12, Raf1, Lgi2, Ret, Isx, Ttn, Ptger4, Magoh, Il10, Git1, Rtn1, Bach1, Mef2c, Crk, Gabra1, Msn, E2f3, Mtmr1, Kif23, Gpx4, Esr2, Scpep1,
Itgb1, Rpl22, Pdgfrb, Mtmr2, Sumo2, Frem3, Pelo, Sec24d, Ppp2cb, Cyp19a1, Sprr3, Slc35f1, Septin6, Axin1, Eldr, Pmm1, Hprt1, Tac2, Srf, Pip4k2a, Adcy9, Smdt1, Fmn1, Chrna2, Socs5,
C1qa, Drosha, Kdm8, Lrrtm3, Htr5a, Apaf1, APOBEC3B, Mtor, Rgs7bp, Klhl24, Zfp637, Ptprz1, Nphs1, Myog, Hmgn5, Tubg2, Zap70, Ubtf, Hk2, Prdm15, Trdc, Gsdmd, Wt1, Zyx, Dnai1,
Ptprj, Cyfip2, Aldh1a3, Bak1, Sdcbp, Etnk2, Prkcg, B3glct, Pou4f2, Mafb, Blm, Odc1, Slc22a2, Alkbh8, Fkrp, Pdzd4, Exoc3l, Gad2, Plch2, Sema5a, Lalba, Spast, Derl3, Ndst3, Rps28,
Gba1, Numbl, Adgrl4, Smc1b, Ogt, Il20rb, Ptprc, Mdm2, Ikbke, Nr1d2, Fhl2, Atoh1, Mir10a, Tep1, Mir128-1, Gp5, Brsk2, Sptan1, Hoxa5, Fzd1, Ywhag, Terf1, Cnih3, Aplp2, Procr,
Ext1, Ppp2r5c, Ikbkb, Cd8a, Wnt2b, Cap2, Kcnmb4, Sox4, Psca, Ntsr1, Lbx1, Pim1, Zfp148, Nfatc3, Pcolce2, Dcp2, Pkd2, Dll1, Hspb1, Hmx3, Smn1, Edn1, Ahnak, CEACAM21, Hoxa1,
Kmt5a, Sord, Trib2, Bcam, Ankrd17, Sod3, Pate4, Tpi1, Esrra, Stx1a, Smarcc2, Foxg1, Crh, Ltf, Eya1, Rffl, Med14, Il17rc, Mcm4, Gtpbp1, Enpp2, Klf3, Ets2, Acot6, Psmd4,
Fgfr2, Slf1, Osr2, Hoxb4, Cdc45, Impa2, Pierce1, Prrx2, Ube2u, Ubash3b, Pafah1b3, Mir9-2hg, Notch2, Apbb1ip, Timp2, Mir182, Cobl, Stmn1, Ciita, Cdkal1, Fzd3, Epb41l3, Gjc2, Mir34a, Prkab1,
Glod5, Scn3a, MIR203A, Bex1, Rab27b, Ripk3, MIR124-2, Rabgap1l, Sirt5
